Organism: Homo sapiens
Source: Harmonizome dataset DISEASES Text-mining Gene-Disease Association Evidence Scores
Set type: disease
Association: gene-disease associations from automated text-mining of biomedical literature
Measurement: association by text-mining

Genes (7):
TUBE1, DCXR, MAEA, CYP2B6, KMT2A, FTL, FTH1

Set: frontal sinusitis
A sinusitis which involves infection of the frontal sinuses over the eyes in the brow area. This causes pain or pressure in the frontal sinus cavity and headache over the forehead. (Human Disease Ontology, DOID_10791)
